Organism: Homo sapiens
Source: singleCellBase
Tissue: Small intestine

Markers, PMID 32054662 (4):
- KDR (kinase insert domain receptor)
- VEGF receptor gene FLT1
- VEGFA (vascular endothelial growth factor A)
- VEGFB (vascular endothelial growth factor B)

Cell type: Endothelial cells, Small intestine
Papers: Comparative scRNA-s eq Reveals Liver Metastasis-Specific Targets in a Patient with Small Intestinal Neuroendocrine Cancer
